FAM83C (Homo sapiens): relations recorded in curated interaction databases

FAM83C interacts with AGPAT1 (HPRD) [PMID 15174051]; APOA1 (IntAct/BioGRID/HPRD) [PMID 15174051]; APOC1 (HPRD) [PMID 15174051]; APOC3 (HPRD) [PMID 15174051]; C1QA (HPRD) [PMID 15174051]; C1QC (HPRD) [PMID 15174051]; CALM1 (IntAct/BioGRID) [PMID 30021884]; CALM2 (IntAct/BioGRID) [PMID 30021884]; CALM3 (IntAct/BioGRID) [PMID 30021884]; CLU (HPRD) [PMID 15174051]; CNMD (HPRD) [PMID 15174051]; CP (HPRD) [PMID 15174051]; CSNK1A1 (IntAct) [PMID 29789297]; CSNK1A1L (IntAct) [PMID 29789297]; CTSL (HPRD) [PMID 15174051]; DNTT (HPRD) [PMID 15174051]; FGA (HPRD) [PMID 15174051]; FN1 (HPRD) [PMID 15174051]; IGKC (HPRD) [PMID 15174051]; KRT1 (HPRD) [PMID 15174051]; KRT16 (HPRD) [PMID 15174051]; KRT9 (HPRD) [PMID 15174051]; MACF1 (HPRD) [PMID 15174051]; MOCOS (HPRD) [PMID 15174051]; NEK4 (IntAct/BioGRID) [PMID 25798074].
FAM83C interacts with NLRP1 (HPRD) [PMID 15174051]; PDE4B (HPRD) [PMID 15174051]; POLR3G (HPRD) [PMID 15174051]; PTPN5 (HPRD) [PMID 15174051]; QDPR (HPRD) [PMID 15174051]; RABEPK (HPRD) [PMID 15174051]; SAFB2 (HPRD) [PMID 15174051]; SERTAD3 (HPRD) [PMID 15174051]; SETX (HPRD) [PMID 15174051]; TNS3 (HPRD) [PMID 15174051]; TREH (HPRD) [PMID 15174051]; TTR (HPRD) [PMID 15174051]; TXNDC2 (HPRD) [PMID 15174051]; ZBTB33 (HPRD) [PMID 15174051].